# GILTERITINIB

Organism: Homo sapiens
Source: DGIdb

Targets (17):
- ALK (ALK receptor tyrosine kinase): inhibitor; GuideToPharmacology, JAX-CKB
- AXL (AXL receptor tyrosine kinase): inhibitor; ChEMBL, GuideToPharmacology, TTD
- BRAF (B-Raf proto-oncogene, serine/threonine kinase): JAX-CKB
- CBL (Cbl proto-oncogene): JAX-CKB
- EML4 (EMAP like 4): JAX-CKB
- FLT3 (fms related receptor tyrosine kinase 3): inhibitor; CIViC, ChEMBL, FDA, GuideToPharmacology, JAX-CKB, OncoKB, PharmGKB
- IDH2 (isocitrate dehydrogenase (NADP(+)) 2): JAX-CKB
- JAK1 (Janus kinase 1): JAX-CKB
- JAK2 (Janus kinase 2): JAX-CKB
- JAK3 (Janus kinase 3): JAX-CKB
- KIT (KIT proto-oncogene, receptor tyrosine kinase): JAX-CKB
- LTK (leukocyte receptor tyrosine kinase): inhibitor; GuideToPharmacology
- MERTK (MER proto-oncogene, tyrosine kinase): inhibitor; GuideToPharmacology
- NRAS (NRAS proto-oncogene, GTPase): JAX-CKB
- NTRK1 (neurotrophic receptor tyrosine kinase 1): inhibitor; GuideToPharmacology
- RET (ret proto-oncogene): inhibitor; GuideToPharmacology
- ROS1 (ROS proto-oncogene 1, receptor tyrosine kinase): inhibitor; GuideToPharmacology
